# positive regulation of metabolic process

Organism: Homo sapiens
Source: Gene Ontology annotations
Aspect: biological process
Further genes annotated only to more specific terms: 3448
Evidence codes: IDA direct assay; IMP mutant phenotype

Any process that activates or increases the frequency, rate or extent of the chemical reactions and pathways within a cell or an organism.

Genes annotated directly (1):
- HTN1 (histatin 1): involved in, IDA PMID:28542418; IDA PMID:32225006; IMP PMID:32225006; IDA PMID:35970844

Identifier: GO:0009893
Synonyms: positive regulation of metabolism; up regulation of metabolic process; up-regulation of metabolic process; upregulation of metabolic process
Parent terms: is a regulation of metabolic process; is a positive regulation of cellular process
Regulates: positively regulates metabolic process
Child terms with annotated genes: positive regulation of biosynthetic process (2642); positive regulation of catabolic process (638); positive regulation of phosphorus metabolic process (74); positive regulation of macromolecule metabolic process (3172); positive regulation of collagen metabolic process (25); positive regulation of hormone metabolic process (16); positive regulation of amine metabolic process (6); positive regulation of amino acid metabolic process (3); positive regulation of lipid metabolic process (142); positive regulation of carbohydrate metabolic process (77); positive regulation of phosphate metabolic process (244); positive regulation of respiratory burst (9); positive regulation of small molecule metabolic process (160); positive regulation of cobalamin catabolic process (1); positive regulation of cellular respiration (15); positive regulation of mitochondrial ATP synthesis coupled electron transport (4); positive regulation of reactive oxygen species metabolic process (69)
